14-3-3 protein binding
Homo sapiens, miEAA, miRPathDB GO Molecular function mature

microRNAs (4):
hsa-miR-330-5p hsa-miR-96-5p hsa-miR-22-3p hsa-miR-4504
